# mannose biosynthetic process

Organism: Candidozyma auris
Source: Gene Ontology annotations
Aspect: biological process
Evidence codes: IEA electronic annotation; IMP mutant phenotype

The chemical reactions and pathways resulting in the formation of mannose, the aldohexose manno-hexose, the C-2 epimer of glucose.

Genes annotated directly (3):
- CJI97_002654: acts upstream of or within, IEA
- PMR1 (Ca(2+)/Mn(2+)-transporting P-type ATPase PMR1): acts upstream of or within, IMP PMID:34160238
- VAN1 (Van1p): acts upstream of or within, IMP PMID:34160238

Identifier: GO:0019307
Synonyms: mannose anabolism; mannose biosynthesis; mannose formation; mannose synthesis
Parent terms: is a mannose metabolic process; is a hexose biosynthetic process
